Compounds and their targets, DGIdb
Organism: Homo sapiens

GUANYLYL CYCLASE-ACTIVATING PROTEIN 1: GUCY2D (activator; GuideToPharmacology)
GUANYLYL CYCLASE-ACTIVATING PROTEIN 2: GUCY2D (activator; GuideToPharmacology)
PerioPatch: GUSB (TTD)
VESTRONIDASE ALFA-VJBK: GUSB (TTD)
YESSOTOXIN: GYPA (DTC)
GIRENTUXIMAB: GYPA (TdgClinicalTrial); GYPB (TdgClinicalTrial); CA9 (other/unknown; ChEMBL)
RECOMBINANT BETA CHEMOKINE: GZMA (NCI); CCL22 (NCI)
COMPOUND 20 [PMID:12127536]: GZMB (inhibitor; GuideToPharmacology)
DORDAVIPRONE: H3C2 (CIViC); DRD5 (CIViC); H3-3A (CIViC)
LEXAPTEPID PEGOL: HAMP (TTD)
Hepcidin mab: HAMP (TTD)
LY-2787106: HAMP (inhibitor; ChEMBL)
ANTI-TIM-3 MONOCLONAL ANTIBODY: HAVCR2 (CIViC)
ANTI-TIM3 MONOCLONAL ANTIBODY LY3321367: HAVCR2 (TTD)
SABATOLIMAB: HAVCR2 (antibody, inhibitor; ChEMBL, GuideToPharmacology, TTD)
COBOLIMAB: HAVCR2 (inhibitor; ChEMBL)
EFAPROXIRAL: HBA1 (negative modulator; ChEMBL); HBB (negative modulator; ChEMBL); HBA2 (negative modulator; ChEMBL)
NSC-119236: HBB (DTC); HIF1A (DTC); CYP1A2 (DTC)
HYDROXYCAMPTOTHECIN: HBB (DTC); TOP1 (DTC); CYP3A4 (DTC)
Luspatercept–aamt: HBB (FDA)
LentiGlobin: HBB (TTD)
AES-103: HBB (TdgClinicalTrial)
BETIBEGLOGENE AUTOTEMCEL: HBB (positive modulator; ChEMBL)
ANTI-HBEGF MONOCLONAL ANTIBODY U3-1565: HBEGF (TTD)
KHK-2866: HBEGF (inhibitor; ChEMBL, TTD)
L-LACTIC ACID: HCAR1 (agonist; GuideToPharmacology)
4-HYDROXYBUTYRIC ACID: HCAR1 (agonist; GuideToPharmacology)
COMPOUND 2 [PMID: 24486398]: HCAR1 (agonist; GuideToPharmacology)
3,5-DIHYDROXYBENZOIC ACID: HCAR1 (agonist; GuideToPharmacology)
COMPOUND 2 [PMID: 31932225]: HCAR1 (agonist; GuideToPharmacology)
D-LACTIC ACID: HCAR1 (agonist; GuideToPharmacology)
MK-0354: HCAR2 (TTD)
MK-1903: HCAR2 (TTD)
NIACIN RECEPTOR AGONIST: HCAR2 (TdgClinicalTrial); HCAR3 (TdgClinicalTrial)
SCH-900271: HCAR2 (agonist; ChEMBL, TTD)
ACIFRAN: HCAR2 (agonist; DTC, GuideToPharmacology); HCAR3 (agonist; GuideToPharmacology)
β-D-HYDROXYBUTYRIC ACID: HCAR2 (agonist; GuideToPharmacology)
3-PYRIDINE-ACETIC ACID: HCAR2 (agonist; GuideToPharmacology)
COMPOUND 2G [PMID: 19309152]: HCAR2 (agonist; GuideToPharmacology)
MK 6892: HCAR2 (agonist; GuideToPharmacology)
